Organism: Homo sapiens
Source: miEAA, miRPathDB Reactome mature

microRNAs (2):
hsa-miR-184 hsa-miR-34a-5p

microRNA set: The NLRP1 inflammasome
